Organism: Homo sapiens
Source: miEAA, GO Annotations indirect mature

microRNAs (409):
hsa-miR-550a-3p, hsa-miR-5692a, hsa-miR-6802-5p, hsa-miR-373-3p, hsa-miR-4692, hsa-miR-26a-5p, hsa-miR-6770-5p, hsa-miR-544a, hsa-miR-4720-5p, hsa-miR-16-5p, hsa-miR-298, hsa-miR-448, hsa-miR-2682-5p, hsa-miR-335-5p, hsa-miR-5591-5p, hsa-miR-329-3p, hsa-miR-4695-5p, hsa-miR-548ay-3p, hsa-miR-4456, hsa-miR-4643, hsa-miR-6127, hsa-miR-548h-3p, hsa-miR-7157-5p, hsa-miR-363-5p, hsa-miR-558,
hsa-miR-4718, hsa-miR-6775-5p, hsa-miR-6734-3p, hsa-miR-548az-5p, hsa-miR-15b-5p, hsa-miR-4645-5p, hsa-miR-194-5p, hsa-miR-1-5p, hsa-let-7a-5p, hsa-miR-3667-3p, hsa-miR-1537-5p, hsa-miR-218-5p, hsa-miR-492, hsa-miR-423-3p, hsa-miR-6871-3p, hsa-miR-4779, hsa-miR-1275, hsa-let-7g-5p, hsa-miR-6873-3p, hsa-miR-199a-5p, hsa-miR-1236-3p, hsa-miR-873-5p, hsa-miR-6884-3p, hsa-miR-920, hsa-miR-92a-3p,
hsa-miR-133a-5p, hsa-miR-650, hsa-miR-6778-5p, hsa-miR-8085, hsa-miR-34a-5p, hsa-miR-1910-3p, hsa-miR-574-3p, hsa-miR-4727-5p, hsa-miR-4514, hsa-miR-2861, hsa-miR-3184-5p, hsa-miR-7110-3p, hsa-miR-4458, hsa-miR-7854-3p, hsa-miR-185-3p, hsa-miR-1294, hsa-miR-143-5p, hsa-miR-199b-5p, hsa-miR-4423-3p, hsa-miR-6726-5p, hsa-miR-6727-5p, hsa-miR-7978, hsa-miR-6090, hsa-miR-511-3p, hsa-miR-6803-5p,
hsa-miR-6851-5p, hsa-miR-6891-5p, hsa-miR-125b-2-3p, hsa-miR-148a-3p, hsa-miR-3944-5p, hsa-miR-603, hsa-miR-219a-5p, hsa-miR-4723-5p, hsa-miR-520a-5p, hsa-miR-3935, hsa-miR-3617-3p, hsa-miR-146b-5p, hsa-miR-4755-3p, hsa-miR-15b-3p, hsa-miR-223-5p, hsa-miR-7161-5p, hsa-miR-502-5p, hsa-miR-550b-2-5p, hsa-miR-200c-3p, hsa-miR-1286, hsa-miR-125b-1-3p, hsa-miR-4670-3p, hsa-miR-6836-3p, hsa-miR-96-5p, hsa-miR-548q,
hsa-miR-26b-5p, hsa-miR-4999-5p, hsa-let-7b-5p, hsa-miR-29a-3p, hsa-miR-5008-5p, hsa-miR-577, hsa-miR-190a-3p, hsa-miR-548u, hsa-miR-4508, hsa-miR-570-3p, hsa-miR-4710, hsa-miR-6764-3p, hsa-miR-4511, hsa-miR-6815-5p, hsa-miR-4781-5p, hsa-miR-449c-5p, hsa-miR-30e-3p, hsa-miR-3152-5p, hsa-miR-182-5p, hsa-miR-214-5p, hsa-miR-199a-3p, hsa-miR-4665-5p, hsa-miR-377-3p, hsa-miR-320b, hsa-miR-301b-3p,
hsa-miR-548at-3p, hsa-miR-30a-5p, hsa-miR-302e, hsa-miR-3919, hsa-miR-486-5p, hsa-miR-3165, hsa-miR-497-5p, hsa-miR-133a-3p, hsa-miR-342-3p, hsa-miR-488-5p, hsa-miR-6847-5p, hsa-miR-1827, hsa-miR-6511a-5p, hsa-miR-4539, hsa-miR-6787-5p, hsa-miR-4433b-5p, hsa-miR-2682-3p, hsa-miR-362-3p, hsa-miR-324-5p, hsa-miR-135a-5p, hsa-miR-5090, hsa-miR-3135a, hsa-miR-9-3p, hsa-miR-6824-3p, hsa-miR-7109-5p,
hsa-miR-100-5p, hsa-miR-5588-5p, hsa-miR-4639-3p, hsa-miR-4701-5p, hsa-miR-4500, hsa-miR-6880-5p, hsa-miR-27a-3p, hsa-miR-6825-5p, hsa-miR-4641, hsa-miR-8485, hsa-miR-133b, hsa-miR-520c-3p, hsa-miR-548t-3p, hsa-miR-302c-3p, hsa-miR-4683, hsa-miR-206, hsa-miR-3609, hsa-miR-5586-3p, hsa-miR-548b-3p, hsa-let-7a-2-3p, hsa-miR-3941, hsa-miR-4756-5p, hsa-miR-6781-3p, hsa-miR-335-3p, hsa-miR-3163,
hsa-miR-1-3p, hsa-miR-1226-3p, hsa-miR-592, hsa-miR-125a-5p, hsa-miR-620, hsa-miR-5680, hsa-miR-548ap-3p, hsa-let-7d-5p, hsa-miR-4673, hsa-miR-6129, hsa-miR-6868-3p, hsa-miR-6130, hsa-miR-7161-3p, hsa-miR-6738-3p, hsa-miR-1233-5p, hsa-miR-138-5p, hsa-miR-19b-1-5p, hsa-miR-5003-5p, hsa-miR-762, hsa-miR-885-3p, hsa-miR-4739, hsa-miR-34a-3p, hsa-miR-4433a-5p, hsa-miR-8071, hsa-miR-181b-5p,
hsa-miR-215-5p, hsa-miR-4690-3p, hsa-miR-224-3p, hsa-miR-296-5p, hsa-miR-491-5p, hsa-miR-455-5p, hsa-miR-548t-5p, hsa-miR-597-5p, hsa-miR-3200-5p, hsa-miR-4789-3p, hsa-miR-143-3p, hsa-miR-1468-3p, hsa-miR-5572, hsa-miR-122-5p, hsa-miR-2467-3p, hsa-miR-4799-5p, hsa-miR-1908-5p, hsa-let-7f-5p, hsa-miR-875-5p, hsa-miR-522-3p, hsa-miR-1246, hsa-miR-4257, hsa-miR-6893-5p, hsa-miR-6751-5p, hsa-miR-125b-5p,
hsa-miR-517c-3p, hsa-miR-509-3-5p, hsa-miR-1271-3p, hsa-miR-4418, hsa-miR-10b-3p, hsa-miR-200b-3p, hsa-miR-940, hsa-miR-6817-3p, hsa-miR-4716-5p, hsa-miR-3180-5p, hsa-miR-4260, hsa-miR-4655-5p, hsa-miR-6861-3p, hsa-miR-548d-3p, hsa-miR-6865-5p, hsa-miR-152-3p, hsa-miR-5001-5p, hsa-miR-5681a, hsa-miR-98-5p, hsa-miR-509-5p, hsa-miR-525-5p, hsa-miR-517a-3p, hsa-miR-141-3p, hsa-miR-5010-5p, hsa-miR-320a-3p,
hsa-miR-423-5p, hsa-miR-340-5p, hsa-miR-548ac, hsa-miR-128-3p, hsa-miR-1321, hsa-miR-196a-5p, hsa-miR-3927-3p, hsa-miR-223-3p, hsa-miR-583, hsa-miR-6870-5p, hsa-miR-378a-3p, hsa-miR-6844, hsa-miR-548at-5p, hsa-miR-635, hsa-miR-221-5p, hsa-miR-195-5p, hsa-miR-483-5p, hsa-miR-3622b-5p, hsa-miR-630, hsa-miR-3124-3p, hsa-miR-30a-3p, hsa-miR-6867-5p, hsa-miR-548c-3p, hsa-miR-1253, hsa-miR-5685,
hsa-miR-375-3p, hsa-miR-629-3p, hsa-miR-23b-3p, hsa-miR-383-5p, hsa-miR-6774-5p, hsa-miR-302a-3p, hsa-miR-30d-3p, hsa-miR-137-3p, hsa-miR-150-3p, hsa-miR-7111-5p, hsa-miR-520e-3p, hsa-miR-550a-3-5p, hsa-miR-455-3p, hsa-miR-484, hsa-miR-520a-3p, hsa-miR-659-5p, hsa-miR-146a-5p, hsa-miR-376c-3p, hsa-miR-4535, hsa-miR-3916, hsa-miR-4310, hsa-miR-520d-3p, hsa-miR-518c-5p, hsa-miR-551b-5p, hsa-miR-548as-3p,
hsa-let-7e-5p, hsa-miR-765, hsa-miR-203a-3p, hsa-miR-885-5p, hsa-miR-6808-5p, hsa-miR-6859-5p, hsa-let-7i-5p, hsa-miR-5001-3p, hsa-miR-503-5p, hsa-miR-139-5p, hsa-miR-4510, hsa-miR-8073, hsa-miR-23b-5p, hsa-miR-744-5p, hsa-miR-6740-5p, hsa-miR-99a-5p, hsa-miR-6084, hsa-miR-145-5p, hsa-miR-224-5p, hsa-miR-376a-3p, hsa-miR-4300, hsa-miR-302b-3p, hsa-miR-33a-3p, hsa-miR-4668-5p, hsa-miR-17-3p,
hsa-miR-539-5p, hsa-miR-27a-5p, hsa-miR-6731-5p, hsa-miR-185-5p, hsa-miR-3173-3p, hsa-miR-6804-5p, hsa-miR-21-5p, hsa-miR-466, hsa-miR-7151-5p, hsa-miR-6827-5p, hsa-miR-1270, hsa-miR-149-5p, hsa-miR-3175, hsa-miR-3646, hsa-miR-4799-3p, hsa-miR-550a-5p, hsa-miR-3662, hsa-miR-34b-5p, hsa-miR-4492, hsa-miR-3148, hsa-miR-4650-5p, hsa-miR-3663-3p, hsa-miR-202-3p, hsa-miR-6124, hsa-miR-4722-5p,
hsa-miR-5011-5p, hsa-miR-6799-5p, hsa-miR-7-5p, hsa-miR-2113, hsa-miR-548n, hsa-miR-494-3p, hsa-miR-450a-2-3p, hsa-miR-3689d, hsa-miR-3612, hsa-miR-6501-3p, hsa-miR-3665, hsa-miR-217-5p, hsa-miR-548aa, hsa-miR-625-5p, hsa-miR-7855-5p, hsa-miR-1271-5p, hsa-miR-372-3p, hsa-miR-183-5p, hsa-miR-3621, hsa-miR-140-5p, hsa-miR-5698, hsa-miR-548bb-3p, hsa-miR-6831-5p, hsa-miR-7106-5p, hsa-miR-4498,
hsa-miR-3191-5p, hsa-let-7c-5p, hsa-miR-548ah-5p, hsa-miR-155-5p, hsa-miR-520b-3p, hsa-miR-7-1-3p, hsa-let-7g-3p, hsa-miR-8060, hsa-miR-1277-5p, hsa-miR-4736, hsa-miR-6133, hsa-miR-4800-5p, hsa-miR-302d-3p, hsa-miR-588, hsa-miR-200a-3p, hsa-miR-4789-5p, hsa-miR-675-3p, hsa-miR-548z, hsa-miR-132-3p, hsa-miR-3613-3p, hsa-miR-6794-3p, hsa-miR-542-5p, hsa-miR-27b-3p, hsa-miR-3125, hsa-miR-6873-5p,
hsa-miR-6762-3p, hsa-miR-3157-5p, hsa-miR-4525, hsa-miR-4299, hsa-miR-663a, hsa-miR-99b-5p, hsa-miR-23a-5p, hsa-miR-192-5p, hsa-miR-6745

microRNA set: peptidyl-tyrosine autophosphorylation (GO:0038083)
